# PMC3355086-pgen.1002728.s003.xlsx-Tabelle1-HEY2 Upregulated HEY2

Organism: Homo sapiens
Source: Enrichr library Rummagene transcription factors
Set type: gene sets mined from supplementary tables of open-access papers
Resource: https://rummagene.com/

Genes (807):
ABAT, ABCG1, ACAA2, ACP6, ADAM28, ADAMTS17, ADAMTS20, ADAP2, ADCY6, ADGRA2, ADGRD1, AFAP1, AFF4, AGPAT4, AGRN, AHNAK, AIF1L, AKAP12, AKAP13, AKIRIN1, AKT2, AKTIP, ALDH2, ALDH6A1, ALDH7A1,
ALDOC, ALKBH2, ALOX5, AMPH, ANAPC16, ANK2, ANK3, ANKRD10, ANKRD17, ANKRD34A, ANKRD6, ANKS1B, ANTXR1, ANXA4, AP1AR, APOBEC3B, APOBEC3D, APOBEC3F, APOBEC3G, APOBEC3H, APOC1, APOE, AQP1, ARFGEF3, ARHGAP26,
ARHGAP27, ARID3B, ARL15, ASAP3, ASPHD2, ATF6, ATG13, ATOSA, ATRX, BABAM2, BAP1, BAZ2A, BBX, BCLAF1, BECN1, BICRAL, BID, BIK, BLVRA, BMAL1, BMP6, BRCA1, BSPRY, BTG3, C1RL,
C2CD2L, CA8, CACNA1G, CACNA2D4, CALCA, CAMK1D, CAMKMT, CANX, CAPZA1, CATSPERB, CBS, CC2D1A, CCDC137, CCDC181, CCDC85A, CCNL2, CD24, CD46, CD59, CDC42EP4, CDK12, CDK2AP2, CDK5RAP3, CDKN2A, CDKN2B,
CDO1, CDR2, CEACAM1, CEACAM5, CEACAM6, CEACAM7, CELA2A, CELA2B, CELF1, CENPI, CFAP68, CHPF, CHST7, CHURC1-FNTB, CILP2, CISD3, CLCF1, CLIP4, CLN6, CLSTN1, CLU, CNOT3, CNOT4, COBL, COBLL1,
COG1, COL27A1, COL3A1, COL4A5, COL4A6, COL6A1, COLEC12, COLQ, COMMD10, COPA, COPZ2, CORO2A, COTL1, COX20, CPD, CPS1, CRACR2B, CREB3L2, CREBZF, CREG1, CRTAC1, CRYZL1, CSAD, CST3, CTXN1,
CUEDC2, CXCR4, CYBRD1, CYFIP1, CYFIP2, CYP27B1, CYTH1, DALRD3, DAPK3, DARS1, DBN1, DBNDD2, DCAF10, DCAF7, DCXR, DDAH2, DDB2, DEAF1, DENND4A, DEPP1, DHX29, DHX57, DIP2A, DIP2C, DKK1,
DLG1, DLG3, DMXL1, DNAAF3, DNAJC18, DNAJC7, DNM1L, DOCK6, DOP1A, DPAGT1, DPY19L4, DUSP3, DYRK3, DZANK1, DZIP1, EDEM3, EEF1A2, EFCAB3, EFNB3, EGFR, EGR1, EIF2AK3, EIF4A2, EIF4EBP2, EIF5,
ELL2, ELL3, EMC1, ENDOD1, ENO2, ENPP5, ENTR1, EOMES, EPB41L2, EPB41L5, EPG5, EPHA2, EPS8L1, EPSTI1, ERBB4, ERICH5, ERP44, ETNPPL, EXOC4, EXPH5, F11R, FAM117A, FAM131A, FAM133A, FAM133B,
FAM184A, FAM20C, FAM219B, FAN1, FAS, FBLIM1, FBLN5, FBXO41, FBXO45, FBXW11, FGD6, FGF2, FGFR1, FKBP10, FLNA, FNDC3B, FNTB, FOXJ3, FOXO6, FREM2, FRMD5, FSCN1, FTL, FUBP1, FXYD5,
FXYD6, FXYD6P3, FYCO1, GABARAPL1, GABARAPL3, GABBR1, GAD1, GAK, GALE, GALNT16, GALNT6, GANAB, GART, GCDH, GDAP1, GDAP2, GDF15, GFPT2, GGA1, GIGYF2, GJB2, GLS, GLUL, GPAT3, GPBP1L1,
GPC6, GPR161, GPR50, GREB1, GRHL1, GRK3, GSDME, GUCY1B1, GYS1, GZF1, HAGH, HDAC5, HDAC9, HELZ, HERC1, HHIP, HINT3, HMGCS1, HNRNPA1, HNRNPA1L2, HNRNPA1L3, HNRNPC, HNRNPCL1, HNRNPCL2, HNRNPCL4,
HNRNPD, HNRNPUL1, HOOK2, HOXC10, HS6ST2, HSD17B14, HSP90B1, HSP90B2P, HSPB8, HTR4, HYAL2, IER5, IFI27, IFI27L1, IFI27L2, IFI44L, IFITM1, IFITM2, IFITM3, IGDCC3, IGF2R, IGFBP5, IKBKB, IL2, IL27RA,
INHBB, INPP4B, INSC, IRAG1, IREB2, ISG20L2, ISYNA1, ITGA6, JAK1, JUP, KCNJ11, KCNJ4, KCNS3, KCNT1, KCTD13, KDELR2, KDM4B, KDM5B, KDM6B, KHDC4, KIAA0930, KIF5C, KIFC2, KIT, KLF15,
KLHL41, KMT2A, KPTN, KRT6A, KRT6B, KRT6C, KSR1, KYAT3, LAMA1, LAMA5, LAMB1, LEPR, LETMD1, LGALS3, LINGO1, LMTK1, LONP2, LPAR2, LPL, LRATD1, LRP10, LRRC37A, LRRC37A2, LRRC37A3, LRRC37B,
LRRC7, LSG1, LSM6, LUC7L2, LUC7L3, MAGED2, MAN2B2, MAP2K2, MAP3K10, MAP3K12, MAP4K3, MAPRE3, MAPT, MARK3, MATK, MBNL1, MBTPS1, MCAM, MCM5, MCOLN3, MDGA1, MDK, MDN1, MED12, MED19,
MED23, MEGF9, MEIS1, METRN, MEX3A, MFAP2, MFSD2A, MGAT5, MICA, MICB, MLXIP, MMP23B, MORN4, MOV10, MOXD1, MPPED2, MSRA, MSTO1, MSX1, MTCL2, MTMR11, MTUS2, MXRA7, MYH14, MYLIP,
MYO1D, N4BP2L2, NAV1, NCBP3, NCDN, NECTIN2, NEK11, NEK9, NELFA, NFATC4, NFRKB, NFYC, NIBAN1, NID1, NIPSNAP1, NKIRAS1, NKX3-1, NLGN1, NOL10, NOMO1, NOMO2, NOMO3, NOTCH3, NPAS2, NPC2,
NPDC1, NPTX1, NR2C2, NR2E1, NRARP, NSG1, NSMAF, NUCB1, NUCB2, NUDT16L1, NUP42, NUP62CL, NYNRIN, OCA2, OCLN, OCRL, OGA, OGDH, OGT, OPTN, ORMDL1, OXA1L, OXNAD1, OXTR, P2RX5,
P4HB, PABIR3, PAPLN, PATJ, PAX9, PCDH19, PCLO, PCMTD1, PCNX2, PDE1A, PDE4A, PDE4DIP, PDK4, PDP2, PDXDC1, PDXDC2P, PDZRN3, PELI1, PELO, PEX10, PEX7, PGPEP1, PHACTR1, PHC3, PHLDA2,
PHPT1, PIAS1, PIK3CA, PIP5K1A, PITPNB, PKN2, PLAT, PLAUR, PLEKHG3, PLEKHG6, PLEKHH2, PNISR, PNPLA3, PNPLA7, POGLUT1, POU5F2, PPARA, PPEF2, PPM1E, PPM1F, PPM1J, PPP1R10, PPP1R15A, PPP1R18, PPRC1,
PPT2, PPTC7, PREX1, PRKAR1B, PRKCQ, PRKD2, PRKG1, PRMT1, PRR14, PRRX1, PRSS27, PRUNE1, PRUNE2, PSAP, PSG1, PSG3, PSG4, PSG6, PSG7, PSG8, PSG9, PSMA3, PSPC1, PTOV1, PTPN21,
PURG, PYM1, QSOX2, RAB11FIP3, RAB11FIP4, RAB29, RAB3B, RAB3GAP1, RABGAP1L, RABL6, RAD51B, RALGAPA1, RAMP2, RAPGEF1, RASAL2, RASEF, RBL2, RBM41, RBM6, RFX3, RGS17, RHOB, RHOU, RIOX1, RIPPLY2,
RMC1, RNF152, RNF166, RNF216, RNF39, RNFT2, ROBO1, ROR1, RORB, RPAIN, RPH3AL, RPL30, RPL37, RPRD1A, RPRM, RPS2, RSPO2, RUBCNL, SAPCD2, SAT1, SCAPER, SCARB1, SDC1, SDC2, SDF2L1,
SEC61A2, SEMA4G, SERPINF1, SERPINH1, SETD5, SH3BGRL2, SH3GL2, SH3YL1, SIN3A, SIPA1L1, SIPA1L2, SIRT4, SKAP2, SKIC3, SLAIN1, SLC13A3, SLC16A10, SLC16A2, SLC17A5, SLC17A7, SLC1A4, SLC22A10, SLC22A25, SLC22A9, SLC25A19,
SLC25A27, SLC25A29, SLC26A6, SLC27A2, SLC2A13, SLC33A1, SLC35A3, SLC35F1, SLC39A6, SLC4A11, SLC4A2, SLC60A1, SLC6A16, SLC7A6OS, SMARCA1, SMARCC1, SMC4, SMCR8, SMPDL3A, SMTNL2, SNAP91, SNAPC3, SNX22, SNX27, SORL1,
SOWAHA, SP1, SPATA13, SPATA18, SPATA20, SPATA2L, SPDYA, SPINK2, SPRED2, SPTLC2, SRD5A1, SRSF7, SSBP2, SSH2, SSTR2, ST6GALNAC4, ST6GALNAC5, STAT3, STMN3, STOML1, STRN4, STX11, STX16, STX3, SUGP1,
SULT1A1, SULT1A2, SULT1A3, SULT1A4, SV2A, SVIL, SYNE2, SYNGR3, SYPL2, SYT1, TAC1, TAS2R10, TAS2R14, TASOR2, TBC1D8B, TCAF1, TCIM, TEAD3, TEK, TEKT2, TENT5C, TERF2IP, TFPI, TGFB1, THBS3,
THRSP, THSD4, TIA1, TIMP2, TM7SF2, TMBIM4, TMC6, TMEFF2, TMEM120A, TMEM163, TMEM43, TMEM87B, TNFRSF21, TNFSF13B, TNFSF14, TNFSF9, TNRC6B, TOR1AIP2, TP53INP1, TP53INP2, TPCN1, TPP1, TPPP2, TPST2, TRAFD1,
TRAPPC10, TRIM2, TRIM33, TRIM7, TRIP10, TRIP12, TRPC1, TRPC6, TSC22D3, TSEN2, TSPAN11, TTBK2, TTC17, TXLNG, TXNIP, UBE2H, UBE2J2, UBE3B, UBE3C, UBXN8, UGGT2, UNK, USF3, USP11, VAMP2,
VANGL2, VAT1, VN1R2, VN1R3, VPS13B, VPS13D, VPS45, WAPL, WDR27, WDR45, WDR59, WHRN, WIPF2, WIPF3, WIPI1, WNK1, WNK3, WWC2, WWOX, XKR6, YPEL5, ZBTB22, ZBTB9, ZC2HC1A, ZCCHC12,
ZCCHC18, ZCCHC7, ZEB1, ZFAND3, ZFPM2, ZFYVE1, ZKSCAN1, ZMAT3, ZMYM5, ZNF117, ZNF221, ZNF284, ZNF346, ZNF398, ZNF451, ZNF462, ZNF490, ZNF493, ZNF512B, ZNF574, ZNF595, ZNF600, ZNF638, ZNF708, ZNF716,
ZNF718, ZNF726, ZNF728, ZNF732, ZNF90, ZSWIM5, ZSWIM8

Study: PMC3355086
